PTP4A1 (Homo sapiens): relations recorded in curated interaction databases

PTP4A1 interacts with ACOT8 (BioGRID) [PMID 27432908]; ADSL (BioGRID) [PMID 28675297]; APP (BioGRID) [PMID 21832049]; ARL15 (BioGRID) [PMID 33961781]; ATE1 (BioGRID) [PMID 33961781]; ATF7 (BioGRID/HPRD) [PMID 11278933]; AUP1 (IntAct/BioGRID) [PMID 26186194, 28514442]; BLMH (IntAct/BioGRID) [PMID 27880917]; BOLA1 (BioGRID) [PMID 33961781]; C12orf75 (BioGRID) [PMID 33961781]; CD59 (BioGRID) [PMID 33961781]; CDC25A (BioGRID) [PMID 27432908]; CLTCL1 (BioGRID) [PMID 33961781]; CMSS1 (BioGRID) [PMID 27432908]; CNNM1 (IntAct/BioGRID) [PMID 27880917, 28330616, 32296183, 33961781]; CNNM2 (IntAct/BioGRID) [PMID 28330616, 33961781]; CNNM3 (IntAct/BioGRID) [PMID 24632616, 27432908, 27880917, 28330616, 33961781]; CNNM4 (IntAct/BioGRID) [PMID 27432908, 27880917, 28330616, 28675297, 33961781]; COPG1 (BioGRID) [PMID 28675297]; CPNE3 (BioGRID) [PMID 28675297]; CREB3L2 (IntAct/BioGRID) [PMID 18255255]; DDB1 (BioGRID) [PMID 28675297]; EIF3L (BioGRID) [PMID 27432908]; EIF3M (BioGRID) [PMID 27432908]; ELAVL1 (BioGRID) [PMID 19322201].
PTP4A1 interacts with FBXO22 (BioGRID) [PMID 28675297]; FDFT1 (IntAct/BioGRID) [PMID 27880917]; FLAD1 (BioGRID) [PMID 28675297]; FNTA (BioGRID) [PMID 33961781]; FNTB (IntAct/BioGRID) [PMID 26186194, 28514442, 33961781]; FXR1 (BioGRID) [PMID 28675297]; G6PD (BioGRID) [PMID 28675297]; GADD45GIP1 (BioGRID) [PMID 27432908]; GINS1 (BioGRID) [PMID 33961781]; GINS2 (BioGRID) [PMID 33961781]; GINS3 (BioGRID) [PMID 33961781]; GINS4 (BioGRID) [PMID 33961781]; GMPS (BioGRID) [PMID 28675297]; GNL1 (IntAct/BioGRID) [PMID 18255255]; GRSF1 (BioGRID) [PMID 27432908]; HLCS (IntAct/BioGRID) [PMID 28330616]; ISLR (BioGRID) [PMID 26186194]; LAMP1 (BioGRID) [PMID 22939629]; LHFPL4 (BioGRID) [PMID 33961781]; LRRC39 (IntAct/BioGRID) [PMID 26186194, 28514442]; LRRK2 (IntAct/BioGRID) [PMID 31046837]; MACROD1 (BioGRID) [PMID 27432908]; MAPK1 (BioGRID) [PMID 28675297]; MAPK14 (BioGRID) [PMID 28675297]; MAPT (IntAct) [PMID 35063084].
PTP4A1 interacts with MAX (BIND) [PMID 12808131]; MBLAC2 (IntAct/BioGRID) [PMID 28514442]; MKI67 (IntAct/BioGRID) [PMID 26949251]; MRPS28 (BioGRID) [PMID 27432908]; MRTO4 (BioGRID) [PMID 27432908]; MYC (BIND) [PMID 12808131]; NIFK (BioGRID) [PMID 27432908]; NPEPPS (BioGRID) [PMID 28675297]; NUDT12 (IntAct/BioGRID) [PMID 27880917]; NUDT16 (BioGRID) [PMID 27432908]; PA2G4 (BioGRID) [PMID 27432908]; PAICS (BioGRID) [PMID 28675297]; PDHB (BioGRID) [PMID 26186194]; PLCG1 (BioGRID) [PMID 28675297]; PLS1 (BioGRID) [PMID 28675297]; POLDIP2 (BioGRID) [PMID 27432908]; PREP (BioGRID) [PMID 28675297]; PRKAA1 (BioGRID) [PMID 28675297]; PRKAB1 (BioGRID) [PMID 28675297]; PRMT1 (BioGRID) [PMID 28675297]; PSMC5 (IntAct/BioGRID) [PMID 28330616]; PSMD1 (IntAct/BioGRID) [PMID 28330616]; PSMD2 (IntAct/BioGRID) [PMID 28330616]; PSMD3 (IntAct/BioGRID) [PMID 28330616]; PTAFR (BioGRID) [PMID 33961781].
PTP4A1 interacts with PTP4A2 (IntAct/BioGRID) [PMID 17353931, 28330616, 28514442, 28675297, 33961781, 36300783]; PTPRE (BioGRID) [PMID 27432908]; RABGGTB (IntAct/BioGRID) [PMID 26186194, 28514442, 33961781]; RIGI (BioGRID) [PMID 32513696]; RNF11 (BioGRID) [PMID 31985874]; RPL36AL (BioGRID) [PMID 27432908]; RPL3L (BioGRID) [PMID 27432908]; RPS10P5 (BioGRID) [PMID 27432908]; RPS12 (BioGRID) [PMID 27432908]; RPS19BP1 (BioGRID) [PMID 27432908]; SND1 (BioGRID) [PMID 27432908]; SSB (BioGRID) [PMID 27432908]; TAF1 (BIND) [PMID 12808131]; THOP1 (BioGRID) [PMID 28675297]; TMED5 (BioGRID) [PMID 33961781]; TMEM184A (BioGRID) [PMID 33961781]; TNFAIP8 (IntAct/BioGRID) [PMID 17353931]; TRPC4AP (BioGRID) [PMID 28675297]; TRPM7 (BioGRID) [PMID 33961781]; TUBA1B (HPRD) [PMID 12235145]; TXNDC5 (BioGRID) [PMID 28675297]; UBE2O (BioGRID) [PMID 36273042]; UNC50 (BioGRID) [PMID 33961781]; USP11 (IntAct/BioGRID) [PMID 28330616, 28675297]; ZDHHC5 (IntAct) [PMID 31402609].
PTP4A1 interacts with ZNF212 (IntAct/BioGRID) [PMID 18255255]; ZRANB1 (BioGRID) [PMID 35944360].